# SMAD3 (SMAD family member 3)

Organism: Homo sapiens
Source: ChEA3 tissue library, lung
Content: genes co-expressed with the factor in samples of this tissue

Co-expressed genes (300):
GCN1, SHB, AJUBA, IER5L, GGT8P, LAMA5, PKM, BCL9L, EPHA2, AC005077.14, STRA6, SEMA4B, INF2, DDX54, ANKRD52, AC027612.4, RAI1, LRP5, TNFRSF10B, TPCN1, PLAU, TSSK5P, SLC16A3, AP2B1, TNFAIP2,
AGRN, SMYD5, TRAF7, ATP2A2, KRT80, UBE2O, BBC3, ITGA3, ENTR1, FTSJ3, MTA1, GANAB, PRKCA, ZNF598, RARG, LPCAT4, PCNX3, NOP9, TKT, ENTPD6, CUEDC1, CBX8, QSOX2, PTPA, PHKA1,
SAPCD2, KLHL5, ADRA1B, GPR107, TRIM47, NOL6, PRMT5, PLEC, RCCD1, BCAN, PRAG1, IPO4, ACTN4, POLR3D, ZFP41, GALNT7, NIPSNAP1, GRIN2D, SCRIB, NPBWR1, PFKP, GLI4, RHOV, SEC16A, CCT7,
NELFB, RRS1, CANT1, LTBP3, IQSEC2, CCAR2, MPRIP, PLCD3, PIP5K1A, PRMT2IP, SNAPC4, SREBF1, MB, EEF1A2, UBFD1, CYP24A1, AEN, POLR1A, UBE2Z, MAP3K9, CA12, THAP10, ALYREF, PYCR1, PCDHB6,
ZNF609, JPT2, SMARCD1, EDC3, PAK4, DNMT3B, SYNGR3, CACNA1H, PPM1G, FOXK2, WDR45B, RAD23B, PTPRH, MTFR1, RUMY4, GOLM1, FA2H, PPFIA3, NGEF, MAN1B1, RCC2, SCAF1, CAD, RP11-88I21.1, SNRNP200,
POLD1, OCRL, TRIM65, ATXN7L3, RP11-697E2.6, CMIP, TMEM250, OR1F1, RGP1, ARHGAP11A, MOGS, ADAM15, MTSS2, AC126544.4, LRRC8A, PCDHB17P, HDGF, PHLDA1, PCDHA3, SUPT16H, KRT18, MYOF, NLE1, ARFGAP1, LMTK3,
NIBAN2, OSBP, LARP1, P4HB, HMGA1, CD109, AHCY, DHX33, SPINDOC, ENO1, TELO2, FBXO36P1, MEGF8, VARS1, XPO7, PLCB3, NSUN2, FAM131C, PCDHGA2, WNT7B, NOB1, ACTG1, HNRNPL, PVR, SLC7A5,
PATL1, MRPL12, SPATA20, AL589743.1, SLC39A1, ELFN2, ZNF687, CAPN15, ANAPC2, LDAH, TRIM16, CRABP2, RABL6, RAB35, MARS1, TK1, REXO4, CENPO, RP11-496I2.5, GUCA1B, GLP2R, SLC1A5, MYO10, TRAP1, UBQLN4,
RHBDL1, NR2F6, EP400, F2RL1, TICRR, EEF1G, SRP54, METAP1, MYO1E, TRAF4, FASN, GAR1, YTHDF1, ASPDH, PYGB, HAVCR1, BMP1, FMR1NB, WDR5, AC090094.1, SIX5, RPL8, DVL1, KPNA2, NKX1-2,
PELP1, PRPF19, YWHAG, SLC34A3, RPS17, TWNK, CPSF1, PRMT1, LIF, FDXR, SLC27A4, SLC35F3, IMMT, RP11-341D18.5, IGF1R, HOMER2P1, LASP1, FLNB, U2AF2, SMG8, ECI1, FGFRL1, LDOC1, TPBG, MARK2,
LRP10, KDM5C, SYNJ2, MAEL, ANP32A, TRIM28, OR56A3, DHX40, CSNK1D, RHPN2, GGT4P, SLC33A2, RPS6KA4, EVPL, HCN2, SSRP1, INTS14, MAGEA8, ASPH, ABTB2, AP2A1, CLUH, PCDHA11, MISP, TRIM6,
NPLOC4, PFN2, BP-2171C21.5, MID1, EPN2, KDELR1, BAIAP2L1, FBXL19, PRICKLE3, ANKS6, MGAT5B, RPTOR, RECQL4, NXF2, EFTUD2, RHPN1, ZNF740, ATP8B3, GTF3C4, PCDHA2, SF3B4, SRP68, INTS1, RACGAP1, GJD3
